Gene set: TG(20:3(5Z,8Z,11Z)/22:6(4Z,7Z,10Z,13Z,16Z,19Z)/22:5(4Z,7Z,10Z,13Z,16Z))
Species: Homo sapiens
Database: Harmonizome dataset HMDB Metabolites of Enzymes
Link: http://www.hmdb.ca/metabolites/HMDB51383
Set type: metabolite
Association: protein-metabolite associations by manual literature curation
Measurement: association by literature curation

Genes (34):
APOA1, APOA4, APOA5, APOB, APOC3, APOE, CD36, CEL, CES1, CETP, CPT1A, CPT1B, CPT2, DGAT1, DGAT2, LIPA, LIPC, LIPE, LIPF, LIPG, LPL, MGLL, MOGAT1, MOGAT2, MOGAT3,
MTTP, P4HB, PLB1, PNLIP, PNLIPRP1, PNLIPRP2, PNPLA3, PNPLA4, SLC27A1
